mitotic actomyosin contractile ring, proximal layer
Aspergillus nidulans FGSC A4, Gene Ontology annotations

The region of the mitotic actomyosin ring adjacent to the plasma membrane where membrane bound scaffolds are located.

Identifier: GO:0120104
Synonyms: actomyosin contractile ring, proximal layer
Parent terms: is a cellular anatomical structure; part of mitotic actomyosin contractile ring
Aspect: cellular component
Evidence codes: IBA biological aspect of ancestor; IEA electronic annotation

Genes annotated directly (3):
- acnA: is active in, IEA
- ANIA_04706 (type II myosin): located in, IEA
- ANIA_04963 (formin-binding protein HOF1): is active in, IBA | located in, IEA
